Imperforate anus
Homo sapiens, Enrichr library Rare Diseases AutoRIF Gene Lists

Set type: genes associated with a disease
Resource: https://amp.pharm.mssm.edu/geneshot/

Genes (224):
AATF, ACD, ACE, ADA2, ADNP, AFP, AGA, ALAS2, ALX4, AMH, APP, ARC, ARID3B, ASPA, ATE1, AXIN2, BAD, BAX, BCHE, BCR, BID, BMP4, BMP7, C3, CAPN10,
CASK, CAST, CBFB, CBX1, CCP110, CDX1, CDX2, CDX4, CEP97, CFP, CHAT, CIC, CKAP4, COIL, COL4A5, CPLX3, CPM, CRP, CSK, CYP11A1, CYP26A1, CYP26B1, DACT1, DBP, DHH,
DKK1, DKK4, DLX5, DLX6, DOLK, DVL1, DYRK1A, EBF2, EDN3, EDNRB, EFNB2, EFS, EFTUD2, EP300, EPHB2, EPHB3, EPPK1, F2, F3, FANCB, FES, FGF10, FGF8, FGFR2, FOXF1,
FRAS1, FREM1, FREM2, FRMD7, FRY, GALE, GAN, GDF11, GDNF, GJA1, GLA, GLI2, GLI3, GPC3, GPI, GPR35, GPT, HCN1, HCN2, HCN3, HCN4, HHAT, HMOX1, HOXA13, HOXD12,
HOXD13, HP, IHH, IL17C, IL17RA, INS, IRF6, ITCH, ITGB6, JAG2, KIF7, KIT, KY, LEF1, LGR5, LPP, MAG, MAK, MAL, MARCO, MARS1, MCM5, MECP2, MED12, MID1,
MKKS, MKS1, MMP23B, MNX1, MOK, MSN, MSX2, MTHFR, NAV1, NEDD4, NEDD4L, NEUROD2, NGB, NIPBL, NOTCH1, NOTCH2, NOTO, NPL, OCLN, PALM, PARP10, PAX2, PAX7, PCSK5, PECAM1,
PGP, PIGN, PIGV, PIP, PKD2, PKHD1, PLEC, POLE, POLK, POR, PQBP1, PREP, PRKN, PSAP, PTEN, PTER, PTF1A, RAD51C, RARA, RB1, RBM10, RECK, RECQL4, REN, RET,
RHO, RUNX2, SACS, SALL1, SALL4, SARAF, SCN11A, SCN2A, SCN3A, SCT, SEMA7A, SF1, SHH, SIN3A, SLC4A10, SMAD1, SMS, SOX10, SOX2, SPATA17, SPINT2, SRI, SRY, STRA6, SYP,
TANK, TAT, TBR1, TCF4, TEF, THOC6, THOC7, TLE5, TP63, TRAP1, TUB, TWIST1, UBR1, UCHL1, VWF, WIF1, WNT1, WNT11, WNT3A, WNT5A, WNT7A, YWHAE, ZFY, ZIC3
